# APP

Organism: Homo sapiens
Source: Enrichr library BioPlex 2017
Set type: proteins that physically interact with the named protein or belong to its complex
Resource: http://bioplex.hms.harvard.edu/

Genes (42):
- CES3 (carboxylesterase 3)
- SULF1 (sulfatase 1)
- CLEC12A (C-type lectin domain family 12 member A)
- DNAJB9 (DnaJ heat shock protein family (Hsp40) member B9)
- HASPIN (histone H3 associated protein kinase)
- APBA3 (amyloid beta precursor protein binding family A member 3)
- CBX6 (chromobox 6)
- ZNF107 (zinc finger protein 107)
- FRMD6 (FERM domain containing 6)
- INHBE (inhibin subunit beta E)
- MAP7 (microtubule associated protein 7)
- UTP11 (UTP11 small subunit processome component)
- EME1 (essential meiotic structure-specific endonuclease 1)
- CKAP2 (cytoskeleton associated protein 2)
- PTCD2 (pentatricopeptide repeat domain 2)
- RMP64 (ribonuclease MRP subunit p64)
- SULF2 (sulfatase 2)
- CES2 (carboxylesterase 2)
- IL20RB (interleukin 20 receptor subunit beta)
- ZNF445 (zinc finger protein 445)
- AARS2 (alanyl-tRNA synthetase 2, mitochondrial)
- ZNF724 (zinc finger protein 724)
- APBB2 (amyloid beta precursor protein binding family B member 2)
- NME2 (NME/NM23 nucleoside diphosphate kinase 2)
- CDC50A (cell division cycle 50 P4-ATPase accessory subunit A)
- KEAP1 (kelch like ECH associated protein 1)
- ZC3H3 (zinc finger CCCH-type containing 3)
- MCM10 (minichromosome maintenance 10 replication initiation factor)
- CDC50B (cell division cycle 50 P4-ATPase accessory subunit B)
- APBB3 (amyloid beta precursor protein binding family B member 3)
- GDF11 (growth differentiation factor 11)
- F11 (coagulation factor XI)
- ZNF92 (zinc finger protein 92)
- APBB1 (amyloid beta precursor protein binding family B member 1)
- QTRT1 (queuine tRNA-ribosyltransferase catalytic subunit 1)
- HS2ST1 (heparan sulfate 2-O-sulfotransferase 1)
- COL18A1 (collagen type XVIII alpha 1 chain)
- ACADL (acyl-CoA dehydrogenase long chain)
- MAP7D1 (MAP7 domain containing 1)
- OBSL1 (obscurin like cytoskeletal adaptor 1)
- TIMP3 (TIMP metallopeptidase inhibitor 3)
- ZNF431 (zinc finger protein 431)
